Organism: Caenorhabditis elegans
Source: WormBase anatomy annotations

Genes expressed here (5):
- egl-18 (Putative transcription factor egl-18): WBPaper00004833
- elt-6 (Transcription factor elt-6): WBPaper00004833
- hcp-3 (Histone H3-like centromeric protein hcp-3): uncertain, WBPaper00005281
- fkh-4 (Forkhead box protein fkh-4): WBPaper00040986
- eor-1 (C2H2-type domain-containing protein;Zinc finger protein): WBPaper00040986

Structure: ABalppaapp
embryonic cell
Identifier: WBbt:0006576
Parent terms: is a embryonic cell
